Transcription factor: ZNF592 (zinc finger protein 592)
Species: Homo sapiens
Database: ChEA3 tissue library, retina
Content: genes co-expressed with the factor in samples of this tissue

Co-expressed genes (300):
KMT2B, N4BP1, SREBF2, EPS15L1, ZMYM3, WIPF2, CCDC120, CTDNEP1, MAPK7, MED12, DOT1L, STRADA, DLGAP4, SRCAP, GGA3, SF3A1, SOX12, EDC3, SUPT6H, NKIRAS2, MNT, KDM6B, CREBBP, MGRN1, MAST3,
BAG6, RAI1, MLLT1, CCDC97, EXOC7, PCIF1, CDC42BPB, MBD6, BCORL1, PTOV1, ZCCHC14, CSNK1E, PCGF2, ZDHHC9, PELP1, GSK3A, CMIP, PRR14, SF1, SAP130, SETD1A, NATD1, ZNF646, CHERP, GPS2,
TSC2, TBKBP1, ZSWIM4, SRC, RNF167, POM121C, UBA1, HIRA, MED24, ZBED4, SMARCA4, MAMLD1, ZNF444, PRRC2A, DCAF7, NEO1, PPIL2, GABARAP, POLR2A, ZFYVE1, ANKFY1, RPAP1, MORC2, PHF12, SLC25A23,
ANKRD13B, SYVN1, GRIK5, SCAF4, PLAGL2, MED25, LRRC75B, POM121, CIB2, FGD1, TOP3B, SOX9, CIC, RTL6, EBF4, PRPF8, COG1, CENPBD1P, CUX1, CABLES2, MINK1, CNOT3, PRCC, LZTR1, ADNP,
GID8, MAZ, ATXN1L, PDPK2P, CRAMP1, SEMA4G, SYMPK, AP2B1, TBC1D17, CABIN1, CSNK1D, TM9SF4, SMARCB1, HECTD3, PI4KA, BAHCC1, RAB11B, CDK16, PRKACA, HNRNPUL1, SPATA2, SIN3B, ZNF275, UBE2E2, BRD4,
NCSTN, PTPN23, BCL9, LRRC3, BICRA, RPRD2, PRAF2, PRR36, LRFN3, PRR12, FAM222B, PCED1A, SRRD, NXN, HPS4, UBN1, NUP62, ATXN2L, SHANK2, SEC16A, RNF44, POLDIP3, ELAVL1, CABYR, CRTC2,
PPP1R11, RP11-2C24.9, FLOT2, STRN4, ESS2, ABCA3, MAP2K7, ZMIZ2, RNF111, TTC28, MARF1, RARA, TGIF2, PI4KAP2, YTHDF1, PRR14L, UBQLN4, BCR, SEPTIN5, MT-CO2, FIZ1, RAB11FIP3, RPS17, TRAPPC1, TANC2,
MPND, DVL2, RANBP10, TMEM94, SAMD4B, WIZ, UBE2O, LIN37, BCOR, ELMO2, HCFC1, TLE3, ARID1A, AGPAT1, USP22, TM6SF2, SGSM2, LRFN1, BRPF3, MAGED1, ZNF317, HEATR6, MEGF8, SMG6, CASC3,
FOXK2, PCBP2, NLGN2, FBRS, DESI1, APLP1, UBL7, TBC1D16, TBC1D10B, MT-CO1, MT-CYB, MARK4, ZNF473, NEURL4, NAGA, CIZ1, SMG7, RNF185, RGP1, MMP15, DERL2, CHTF8, LRRC46, RTL8A, EP300,
RNF208, CAMSAP3, EIF3C, SRRM2, BAZ2A, CNOT1, ANO8, PCBP1, ARRB2, MED14, MBD1, TBCD, PSEN1, HID1, KCTD13, VPS16, ZNF768, MRTFA, DGCR8, EPN2, BCRP3, MAU2, YES1P1, SH2B1, NUP214,
TMEM184B, SALL2, GRAMD1A, PACS2, ALG12, TBC1D25, UBAP2L, DVL3, RTL10, UBQLN2, GIT1, CXXC1, VPS39, VAPB, MYH10, PPP1R10, SLC9A8, PAFAH1B3, TAF4, ERCC1, TMUB2, SF3A2, SAMD1, MT-ND1, NTN5,
GGT7, NIPSNAP1, AP000347.4, COX10, VPS26B, PIP5K1C, PIANP, FOXO4, NCOR2, BRD3, SP2, RNASEK, WSCD1, PRRC2B, ZNF710, ISYNA1, ACTMAP, MTMR8, AHDC1, PDK2, IGF1R, WWC1, ARNT2, PLCG1, PLXNB2
